Disease: Anasarca
Species: Homo sapiens
Database: DisGeNET, all sources
UMLS: C0151603
Class: Pathologic Function

Score 0.3 or more (26):
- APOA1 (apolipoprotein A1)
- CALCA (calcitonin related polypeptide alpha)
- CASP3 (caspase 3)
- CASP8 (caspase 8)
- CASP9 (caspase 9)
- CAT (catalase)
- COL2A1 (collagen type II alpha 1 chain)
- GSR (glutathione-disulfide reductase)
- IL6 (interleukin 6)
- CXCL8 (C-X-C motif chemokine ligand 8)
- IL11 (interleukin 11)
- INS (insulin)
- KNG1 (kininogen 1)
- OXT (oxytocin/neurophysin I prepropeptide)
- POMC (proopiomelanocortin)
- MAP2K6 (mitogen-activated protein kinase kinase 6)
- PTGS2 (prostaglandin-endoperoxide synthase 2)
- PTHLH (parathyroid hormone like hormone)
- SLC9A1 (solute carrier family 9 member A1)
- SLC9A2 (solute carrier family 9 member A2)
- SLC9A3 (solute carrier family 9 member A3)
- STAT6 (signal transducer and activator of transcription 6)
- TAC1 (tachykinin precursor 1)
- TNF (tumor necrosis factor)
- VIP (vasoactive intestinal peptide)
- AMN (amnion associated transmembrane protein)

Score 0.1 to 0.3 (15):
CD55, FSHR, CFH, CFI, CD46, PMM2, PRF1, PIEZO1, PHGDH, COQ2, TMEM260, PDSS2, PLVAP, UBR1, HELLPAR
